# GABARAPL2

Organism: Homo sapiens
Source: miEAA, miRTarBase mature

microRNAs (3):
hsa-miR-30a-5p, hsa-miR-374a-5p, hsa-miR-92a-3p
